GO term: new mitotic spindle pole body
Species: Candidozyma auris
Database: Gene Ontology annotations
Description: The spindle pole body that is formed by spindle pole body duplication, and to which proteins involved in mitotic exit signaling (for example, the septation initiation network in fission yeast) localize.
Identifier: GO:0071958
Synonyms: new SPB
Parent terms: is a mitotic spindle pole body
Aspect: cellular component
Evidence codes: IEA electronic annotation

Genes annotated directly: located in, IEA (5):
B9J08_000549, B9J08_001636, B9J08_002487, B9J08_002497, B9J08_003856
